Phenotype: resistance to chemicals: decreased (sirolimus) (part 2 of 4)
Species: Saccharomyces cerevisiae S288C
Database: Saccharomyces Genome Database phenotype annotations
Parent terms: is a resistance to chemicals: decreased

Genes whose perturbation gives this phenotype, continued:
- GDS1: null, classical genetics PMID:34694912
- GEF1: null, systematic mutation set, sirolimus is rapamycin; moderate sensitivity PMID:14661025; null, systematic mutation set, sirolimus is rapamycin PMID:15883373
- GEP3: overexpression, competitive growth, sirolimus is rapamycin PMID:16415861
- GET1: null, systematic mutation set, sirolimus is rapamycin PMID:15883373
- GET2: null, systematic mutation set, sirolimus is rapamycin PMID:15883373
- GET3 (guanine nucleotide exchange factor GET3): null, systematic mutation set, sirolimus is rapamycin; weak sensitivity PMID:14661025; null, systematic mutation set, sirolimus is rapamycin PMID:21179023
- GFD2: overexpression, competitive growth, sirolimus is rapamycin PMID:16415861
- GGA2: null, systematic mutation set, sirolimus is rapamycin PMID:33690632
- GIC2: overexpression, competitive growth, sirolimus is rapamycin PMID:16415861
- GID8: null, classical genetics, sirolimus is rapamycin; hypersensitive PMID:17986252
- GIM3: null, systematic mutation set, sirolimus is rapamycin PMID:15883373
- GIM5: null, homozygous diploid, systematic mutation set, sirolimus is rapamycin; strong growth defect PMID:16729036
- GIP3: overexpression, competitive growth, sirolimus is rapamycin PMID:16415861
- GIS4: overexpression, competitive growth, sirolimus is rapamycin PMID:16415861
- GLC7 (type 1 serine/threonine-protein phosphatase catalytic subunit GLC7): reduction of function, classical genetics, sirolimus is rapamycin PMID:23275890; null, systematic mutation set, sirolimus is rapamycin PMID:33690632
- GLG2: null, homozygous diploid, systematic mutation set, sirolimus is rapamycin; strong growth defect PMID:16729036
- GLN4: reduction of function, systematic mutation set, sirolimus is rapamycin PMID:23390603; null, systematic mutation set, sirolimus is rapamycin PMID:33690632
- GNT1: null, systematic mutation set, sirolimus is rapamycin; weak sensitivity PMID:14661025
- GON7: null, systematic mutation set, sirolimus is rapamycin PMID:33690632
- GOS1: null, systematic mutation set, sirolimus is rapamycin PMID:15883373
- GPH1: null, systematic mutation set, sirolimus is rapamycin; weak sensitivity PMID:14661025; null, systematic mutation set, sirolimus is rapamycin PMID:15883373; null, systematic mutation set, sirolimus is rapamycin PMID:33690632
- GPN3: overexpression, competitive growth, sirolimus is rapamycin PMID:16415861
- GPP1: null, systematic mutation set, sirolimus is rapamycin PMID:33690632
- GRR1: null, classical genetics PMID:35310337
- GSF2: overexpression, competitive growth, sirolimus is rapamycin PMID:16415861
- GSH1: overexpression, competitive growth, sirolimus is rapamycin PMID:16415861
- GTR1: null, systematic mutation set, sirolimus is rapamycin; strong sensitivity PMID:14661025; null, systematic mutation set, sirolimus is rapamycin PMID:15883373; null, homozygous diploid, systematic mutation set, sirolimus is rapamycin; strong growth defect PMID:16729036; 6 more
- GTR2: null, systematic mutation set, sirolimus is rapamycin; strong sensitivity PMID:14661025; null, systematic mutation set, sirolimus is rapamycin PMID:15883373; null, homozygous diploid, systematic mutation set, sirolimus is rapamycin; strong growth defect PMID:16729036; 5 more
- GUF1: null, systematic mutation set, sirolimus is rapamycin PMID:15883373; overexpression, competitive growth, sirolimus is rapamycin PMID:16415861
- GUP1: null, systematic mutation set, sirolimus is rapamycin PMID:33690632
- GVP36: null, systematic mutation set, sirolimus is rapamycin PMID:15883373; null, systematic mutation set, sirolimus is rapamycin PMID:33690632
- GYP1: null, systematic mutation set, sirolimus is rapamycin; weak sensitivity PMID:14661025; null, systematic mutation set, sirolimus is rapamycin PMID:15883373; null, homozygous diploid, systematic mutation set, sirolimus is rapamycin; moderate growth defect PMID:16729036
- GYP7: null, classical genetics, sirolimus is rapamycin PMID:38536036
- HAL5: null, systematic mutation set, sirolimus is rapamycin PMID:15883373
- HCH1: null, systematic mutation set, sirolimus is rapamycin; weak sensitivity PMID:14661025
- HEM25: null, systematic mutation set, sirolimus is rapamycin PMID:15883373
- HES1 (oxysterol-binding protein related protein HES1): overexpression, competitive growth, sirolimus is rapamycin PMID:16415861
- HFI1: overexpression, competitive growth, sirolimus is rapamycin PMID:16415861
- HHF2: reduction of function, classical genetics, YPD, MATa his4-912∂ lys2-128∂ ura3-52 leu2∆1 his3∆200 trp1∆63 hht1- hhf1∆::LEU2 hht2-hhf2∆::HIS3 [pHHT1-H PMID:32245891
- HHT1: reduction of function, classical genetics, sirolimus is rapamycin PMID:22553361
- HHT2: null, classical genetics, sirolimus is rapamycin PMID:22553361
- HHY1: null, systematic mutation set, sirolimus is rapamycin; weak sensitivity PMID:14661025; null, systematic mutation set, sirolimus is rapamycin PMID:15883373; null, classical genetics, sirolimus is rapamycin PMID:20043226
- HIS2: null, systematic mutation set, sirolimus is rapamycin; weak sensitivity PMID:14661025
- HMI1: overexpression, competitive growth, sirolimus is rapamycin PMID:16415861
- HOC1: null, systematic mutation set, sirolimus is rapamycin; weak sensitivity PMID:14661025
- HOF1: null, systematic mutation set, sirolimus is rapamycin; moderate sensitivity PMID:14661025
- HOL1: overexpression, competitive growth, sirolimus is rapamycin PMID:16415861
- HOM2: null, systematic mutation set, sirolimus is rapamycin; moderate sensitivity PMID:14661025; null, systematic mutation set, sirolimus is rapamycin PMID:15883373
- HOM3: null, systematic mutation set, sirolimus is rapamycin; moderate sensitivity PMID:14661025; null, systematic mutation set, sirolimus is rapamycin PMID:15883373; null, systematic mutation set, sirolimus is rapamycin PMID:33690632
- HOM6: null, systematic mutation set, sirolimus is rapamycin; moderate sensitivity PMID:14661025; null, systematic mutation set, sirolimus is rapamycin PMID:15883373
- HPA2: overexpression, competitive growth, sirolimus is rapamycin PMID:16415861
- HPC2: overexpression, competitive growth, sirolimus is rapamycin PMID:16415861
- HPR1: null, classical genetics, sirolimus is rapamycin PMID:12395202
- HSF1: activation, classical genetics, sirolimus is rapamycin PMID:18270585; reduction of function, classical genetics, sirolimus is rapamycin PMID:18270585
- HSL7: null, systematic mutation set, sirolimus is rapamycin PMID:15883373; null, systematic mutation set, sirolimus is rapamycin PMID:33690632
- HTZ1: null, systematic mutation set, sirolimus is rapamycin PMID:33690632
- HUR1: null, homozygous diploid, systematic mutation set, sirolimus is rapamycin PMID:24360837
- IBA57: null, systematic mutation set, sirolimus is rapamycin PMID:15883373
- IFH1: reduction of function, systematic mutation set, sirolimus is rapamycin PMID:23390603; reduction of function, classical genetics PMID:40315826
- IKI1: null, systematic mutation set, sirolimus is rapamycin PMID:33690632
- IKI3: null, systematic mutation set, sirolimus is rapamycin PMID:15883373; null, homozygous diploid, systematic mutation set, sirolimus is rapamycin; moderate growth defect PMID:16729036
- ILV5: null, systematic mutation set, sirolimus is rapamycin PMID:33690632
- IME4: null, systematic mutation set, sirolimus is rapamycin PMID:33690632
- IMH1: overexpression, competitive growth, sirolimus is rapamycin PMID:16415861
- INA17: null, systematic mutation set, sirolimus is rapamycin PMID:23445507
- INO2: overexpression, competitive growth, sirolimus is rapamycin PMID:16415861
- INO4: null, systematic mutation set, sirolimus is rapamycin PMID:21179023
- INP53: null, systematic mutation set, sirolimus is rapamycin; weak sensitivity PMID:14661025; null, systematic mutation set, sirolimus is rapamycin PMID:33690632; reduction of function, systematic mutation set PMID:34663920
- IQG1: null, classical genetics, sirolimus is rapamycin PMID:22328503; reduction of function, systematic mutation set, sirolimus is rapamycin PMID:23390603; null, systematic mutation set, sirolimus is rapamycin PMID:33690632
- IRC8: overexpression, competitive growth, sirolimus is rapamycin PMID:16415861; null, systematic mutation set, sirolimus is rapamycin PMID:33690632
- ISC1: null, systematic mutation set, sirolimus is rapamycin PMID:15883373
- ISW1: null, systematic mutation set, sirolimus is rapamycin; moderate sensitivity PMID:14661025
- ITR2: overexpression, competitive growth, sirolimus is rapamycin PMID:16415861
- JAC1: null, systematic mutation set, sirolimus is rapamycin PMID:33690632
- JJJ1: null, classical genetics, sirolimus is rapamycin PMID:22851130
- JJJ2: null, systematic mutation set, sirolimus is rapamycin; weak sensitivity PMID:14661025
- JJJ3: null, classical genetics, sirolimus is rapamycin PMID:22851130
- JNM1: null, homozygous diploid, systematic mutation set, sirolimus is rapamycin; moderate growth defect PMID:16729036
- KAP123 (karyopherin KAP123): null, classical genetics, sirolimus is rapamycin PMID:22043304
- KAR2: null, systematic mutation set, sirolimus is rapamycin PMID:33690632
- KAR5: null, systematic mutation set, sirolimus is rapamycin PMID:21179023
- KCS1: null, systematic mutation set, sirolimus is rapamycin PMID:15883373
- KEL2: overexpression, competitive growth, sirolimus is rapamycin PMID:16415861
- KES1: null, systematic mutation set, sirolimus is rapamycin PMID:15883373
- KEX2 (kexin KEX2): null, systematic mutation set, sirolimus is rapamycin; moderate sensitivity PMID:14661025; null, systematic mutation set, sirolimus is rapamycin PMID:21179023
- KIN1: reduction of function, systematic mutation set PMID:34663920
- KIN3: null, systematic mutation set, sirolimus is rapamycin PMID:15883373; null, systematic mutation set, sirolimus is rapamycin PMID:33690632
- KOG1: null, heterozygous diploid, systematic mutation set, sirolimus is rapamycin PMID:15883373; conditional, classical genetics, permissive temperature (30°C), sirolimus is rapamycin PMID:21552543; null, heterozygous diploid, systematic mutation set, sirolimus is rapamycin PMID:24360837; 1 more
- KRE28: null, homozygous diploid, systematic mutation set, sirolimus is rapamycin; strong growth defect PMID:16729036; null, systematic mutation set, sirolimus is rapamycin PMID:33690632
- KRE6: null, systematic mutation set, sirolimus is rapamycin PMID:15883373; null, systematic mutation set, sirolimus is rapamycin PMID:33690632
- KRS1: null, systematic mutation set, sirolimus is rapamycin PMID:33690632
- KTI11: null, systematic mutation set, sirolimus is rapamycin PMID:33690632
- KTI12: null, systematic mutation set, sirolimus is rapamycin; moderate sensitivity PMID:14661025; null, systematic mutation set, sirolimus is rapamycin PMID:15883373; null, homozygous diploid, systematic mutation set, sirolimus is rapamycin; moderate growth defect PMID:16729036; 1 more
- KTR6: overexpression, competitive growth, sirolimus is rapamycin PMID:16415861
- LAF1: null, systematic mutation set, sirolimus is rapamycin PMID:21179023
- LCB3: null, systematic mutation set, sirolimus is rapamycin PMID:15883373
- LCB4: null, systematic mutation set, sirolimus is rapamycin; weak sensitivity PMID:14661025; null, systematic mutation set, sirolimus is rapamycin PMID:15883373; null, systematic mutation set, sirolimus is rapamycin PMID:33690632
- LDB16: null, systematic mutation set, sirolimus is rapamycin PMID:15883373
- LDB19: null, systematic mutation set, sirolimus is rapamycin; weak sensitivity PMID:14661025; null, homozygous diploid, systematic mutation set, sirolimus is rapamycin; strong growth defect PMID:16729036
- LDO16: null, systematic mutation set, sirolimus is rapamycin PMID:21179023
- LEM3: null, systematic mutation set, sirolimus is rapamycin; weak sensitivity PMID:14661025; null, systematic mutation set, sirolimus is rapamycin PMID:15883373; null, systematic mutation set, sirolimus is rapamycin PMID:21179023; 1 more
- LFT1: overexpression, competitive growth, sirolimus is rapamycin PMID:16415861
- LHS1: null, systematic mutation set, sirolimus is rapamycin PMID:15883373; null, systematic mutation set, sirolimus is rapamycin PMID:21179023
- LIN1: null, systematic mutation set, sirolimus is rapamycin PMID:21179023
- LOS1: null, homozygous diploid, systematic mutation set, sirolimus is rapamycin; moderate growth defect PMID:16729036
- LRG1: overexpression, competitive growth, sirolimus is rapamycin PMID:16415861
- LSM1: null, systematic mutation set, sirolimus is rapamycin; strong sensitivity PMID:14661025; null, homozygous diploid, systematic mutation set, sirolimus is rapamycin; moderate growth defect PMID:16729036; null, systematic mutation set, sirolimus is rapamycin PMID:33690632
- LSM12: null, systematic mutation set, sirolimus is rapamycin; moderate sensitivity PMID:14661025; null, systematic mutation set, sirolimus is rapamycin PMID:15883373
- LSM4: reduction of function, classical genetics, highly sensitive to even low doses of rapamycin in cells expressing C-terminally truncated LSM4; via PMID:37762007
- LSM6: null, systematic mutation set, sirolimus is rapamycin PMID:15883373; null, homozygous diploid, systematic mutation set, sirolimus is rapamycin PMID:24360837
- LSM7: null, systematic mutation set, sirolimus is rapamycin PMID:33690632
- LST4: null, systematic mutation set, sirolimus is rapamycin; weak sensitivity PMID:14661025; null, classical genetics PMID:26387955
- LST7: null, systematic mutation set, sirolimus is rapamycin; moderate sensitivity PMID:14661025; null, classical genetics PMID:26387955; null, systematic mutation set, sirolimus is rapamycin PMID:33690632
- LST8: reduction of function, classical genetics, sirolimus is rapamycin PMID:17095607; conditional, systematic mutation set, sirolimus is rapamycin PMID:23390603
- MAK10: null, systematic mutation set, sirolimus is rapamycin; weak sensitivity PMID:14661025; null, systematic mutation set, sirolimus is rapamycin PMID:15883373; null, homozygous diploid, systematic mutation set, sirolimus is rapamycin PMID:24360837
- MAK3: null, homozygous diploid, systematic mutation set, sirolimus is rapamycin PMID:24360837
- MAL31: null, systematic mutation set, sirolimus is rapamycin PMID:15883373
- MAS1: null, systematic mutation set, sirolimus is rapamycin PMID:33690632
- MCH5: null, systematic mutation set, sirolimus is rapamycin; moderate sensitivity PMID:14661025; null, systematic mutation set, sirolimus is rapamycin PMID:15883373; null, systematic mutation set, sirolimus is rapamycin PMID:33690632
- MCK1: null, classical genetics, sirolimus is rapamycin PMID:25631054
- MCP1: overexpression, competitive growth, sirolimus is rapamycin PMID:16415861
- MCT1: null, systematic mutation set, sirolimus is rapamycin; weak sensitivity PMID:14661025
- MDM20: null, systematic mutation set, sirolimus is rapamycin; moderate sensitivity PMID:14661025
- MDM34: null, systematic mutation set, sirolimus is rapamycin PMID:15883373
- MDS3: null, homozygous diploid, sirolimus is rapamycin PMID:20457806
- MED7: null, systematic mutation set, sirolimus is rapamycin PMID:33690632
- MEH1: null, systematic mutation set, sirolimus is rapamycin; strong sensitivity PMID:14661025; null, systematic mutation set, sirolimus is rapamycin PMID:15883373; null, homozygous diploid, systematic mutation set, sirolimus is rapamycin; strong growth defect PMID:16729036; 3 more
- MET18: null, systematic mutation set, sirolimus is rapamycin PMID:23445507
- MET31: overexpression, competitive growth, sirolimus is rapamycin PMID:16415861
- MET4: activation, classical genetics, hypersensitivity to rapamycin on rich media PMID:42599676
- MET7: null, systematic mutation set, sirolimus is rapamycin; moderate sensitivity PMID:14661025
- MEU1: null, classical genetics, decreased resistance to rapamycin starting at a concentration of 6.25 nM PMID:40375736
- MEX67: reduction of function, systematic mutation set, sirolimus is rapamycin PMID:23390603
- MFT1 (Mft1p): null, systematic mutation set, sirolimus is rapamycin; moderate sensitivity PMID:14661025
- MGA2: null, systematic mutation set, sirolimus is rapamycin PMID:21179023
- MID1: null, systematic mutation set, sirolimus is rapamycin; weak sensitivity PMID:14661025
- MIM1: null, systematic mutation set, sirolimus is rapamycin PMID:33690632
- MIR1: null, systematic mutation set, sirolimus is rapamycin PMID:15883373
- MKS1: null, classical genetics, sirolimus is rapamycin PMID:22043304
- MLC2: null, systematic mutation set, sirolimus is rapamycin; weak sensitivity PMID:14661025
- MLH1: null, systematic mutation set, sirolimus is rapamycin; weak sensitivity PMID:14661025
- MME1: null, systematic mutation set, sirolimus is rapamycin; moderate sensitivity PMID:14661025
- MNN10: null, systematic mutation set, sirolimus is rapamycin; moderate sensitivity PMID:14661025; null, systematic mutation set, sirolimus is rapamycin PMID:15883373; null, systematic mutation set, sirolimus is rapamycin PMID:33690632
- MNN11: null, systematic mutation set, sirolimus is rapamycin; weak sensitivity PMID:14661025
- MOG1: null, systematic mutation set, sirolimus is rapamycin PMID:15883373
- MON2: null, systematic mutation set, sirolimus is rapamycin PMID:15883373; null, systematic mutation set, sirolimus is rapamycin PMID:33690632
- MOT2: null, systematic mutation set, sirolimus is rapamycin; weak sensitivity PMID:14661025
- MPE1: overexpression, competitive growth, sirolimus is rapamycin PMID:16415861
- MRE11: null, systematic mutation set, sirolimus is rapamycin PMID:21179023; null, classical genetics, DNA repair mutant involved in early stage of homologous recombination is rapamycin sensitive PMID:37366415
- MRS1: null, systematic mutation set, sirolimus is rapamycin; moderate sensitivity PMID:14661025; null, systematic mutation set, sirolimus is rapamycin PMID:15883373
- MRX19: null, systematic mutation set, sirolimus is rapamycin; weak sensitivity PMID:14661025
- MSB3: overexpression, competitive growth, sirolimus is rapamycin PMID:16415861; null, classical genetics, sirolimus is rapamycin PMID:38536036
- MSC1: null, systematic mutation set, sirolimus is rapamycin PMID:15883373
- MSH1: null, systematic mutation set, sirolimus is rapamycin PMID:15883373
- MSH6: null, systematic mutation set, sirolimus is rapamycin PMID:21179023
- MSN2: overexpression, classical genetics, sirolimus is rapamycin PMID:18270585
- MSN4: overexpression, competitive growth, sirolimus is rapamycin PMID:16415861
- MSO1: null, systematic mutation set, sirolimus is rapamycin; weak sensitivity PMID:14661025
- MSS11: null, systematic mutation set, sirolimus is rapamycin; weak sensitivity PMID:14661025
- MTL1: null, classical genetics, sirolimus is rapamycin PMID:20388713
- MUP1: null, systematic mutation set, sirolimus is rapamycin PMID:15883373
- MUP3: null, systematic mutation set, sirolimus is rapamycin PMID:33690632
- MVB12: null, systematic mutation set, sirolimus is rapamycin PMID:15883373
- NAM2: null, homozygous diploid, systematic mutation set, sirolimus is rapamycin; strong growth defect PMID:16729036
- NAP1: null, systematic mutation set, sirolimus is rapamycin; weak sensitivity PMID:14661025; null, classical genetics, sirolimus is rapamycin PMID:22553361
- NAS2: null, systematic mutation set, sirolimus is rapamycin PMID:15883373
- NAT3: null, systematic mutation set, sirolimus is rapamycin PMID:33690632
- NBP2 (adaptor protein NBP2): null, systematic mutation set, sirolimus is rapamycin PMID:15883373; null, homozygous diploid, systematic mutation set, sirolimus is rapamycin; strong growth defect PMID:16729036; null, systematic mutation set, sirolimus is rapamycin PMID:33690632
- NCL1: null, systematic mutation set, sirolimus is rapamycin; weak sensitivity PMID:14661025
- NCS2: null, systematic mutation set, sirolimus is rapamycin; moderate sensitivity PMID:14661025; null, systematic mutation set, sirolimus is rapamycin PMID:15883373; null, homozygous diploid, systematic mutation set, sirolimus is rapamycin; strong growth defect PMID:16729036
- NCS6: null, systematic mutation set, sirolimus is rapamycin; moderate sensitivity PMID:14661025; null, systematic mutation set, sirolimus is rapamycin PMID:15883373; null, homozygous diploid, systematic mutation set, sirolimus is rapamycin; strong growth defect PMID:16729036; 1 more
- NDE1: null, systematic mutation set, sirolimus is rapamycin PMID:15883373; null, systematic mutation set, sirolimus is rapamycin PMID:33690632
- NEM1: null, systematic mutation set, sirolimus is rapamycin; moderate sensitivity PMID:14661025; null, homozygous diploid, systematic mutation set, sirolimus is rapamycin; strong growth defect PMID:16729036
- NET1: null, systematic mutation set, sirolimus is rapamycin PMID:33690632
- NEW1: null, systematic mutation set, sirolimus is rapamycin PMID:21179023
- NGG1: null, systematic mutation set, sirolimus is rapamycin PMID:15883373; null, classical genetics, sirolimus is rapamycin PMID:18616809
- NOC2: null, systematic mutation set, sirolimus is rapamycin PMID:33690632
- NOT3: null, classical genetics, slight sensitivity; sirolimus is rapamycin PMID:19684113
- NOT5: null, systematic mutation set, sirolimus is rapamycin PMID:33690632
- NPA3: null, systematic mutation set, sirolimus is rapamycin PMID:33690632; reduction of function, classical genetics, increased sensitivity to treatment with rapamycin relative to wt; suppressed by overexpression of TI PMID:41542892
- NPL3 (mRNA-binding protein NPL3): null, classical genetics, sirolimus is rapamycin PMID:22043304; null, systematic mutation set, sirolimus is rapamycin PMID:33690632
- NRG1: overexpression, competitive growth, sirolimus is rapamycin PMID:16415861
- NTC20: null, systematic mutation set, sirolimus is rapamycin; weak sensitivity PMID:14661025
- NTE1: null, systematic mutation set, sirolimus is rapamycin PMID:21179023
- NUC1: null, systematic mutation set, sirolimus is rapamycin PMID:33690632
- NUM1: null, systematic mutation set, sirolimus is rapamycin; weak sensitivity PMID:14661025
- NUP120: null, systematic mutation set, sirolimus is rapamycin PMID:15883373
- NUP145: null, systematic mutation set, sirolimus is rapamycin PMID:33690632
- NUP170: null, systematic mutation set, sirolimus is rapamycin PMID:21179023
- NUP188: null, systematic mutation set, sirolimus is rapamycin PMID:21179023
- NUP60: null, systematic mutation set, sirolimus is rapamycin; weak sensitivity PMID:14661025
- OCA1: null, systematic mutation set, sirolimus is rapamycin PMID:15883373
- OCA2: null, systematic mutation set, sirolimus is rapamycin PMID:15883373
- OCA5: null, systematic mutation set, sirolimus is rapamycin; weak sensitivity PMID:14661025; null, systematic mutation set, sirolimus is rapamycin PMID:15883373; null, systematic mutation set, sirolimus is rapamycin PMID:33690632
- OCA6: null, systematic mutation set, sirolimus is rapamycin PMID:15883373
- OCT1: null, systematic mutation set, sirolimus is rapamycin PMID:15883373
- OLE1: overexpression, competitive growth, sirolimus is rapamycin PMID:16415861
- OM14: null, systematic mutation set, sirolimus is rapamycin PMID:23445507
- OPI8: null, systematic mutation set, sirolimus is rapamycin PMID:15883373
- OPI9: null, systematic mutation set, sirolimus is rapamycin; weak sensitivity PMID:14661025; null, homozygous diploid, systematic mutation set, sirolimus is rapamycin; moderate growth defect PMID:16729036
- OPT2: null, systematic mutation set, sirolimus is rapamycin; moderate sensitivity PMID:14661025; null, systematic mutation set, sirolimus is rapamycin PMID:15883373; null, systematic mutation set, sirolimus is rapamycin PMID:33690632
- ORC3: null, systematic mutation set, sirolimus is rapamycin PMID:33690632
- ORM2: overexpression, competitive growth, sirolimus is rapamycin PMID:16415861
- OSH3: null, systematic mutation set, sirolimus is rapamycin PMID:15883373; null, homozygous diploid, systematic mutation set, sirolimus is rapamycin PMID:24360837
- OST4: null, systematic mutation set, sirolimus is rapamycin PMID:33690632
- OST6: null, systematic mutation set, sirolimus is rapamycin PMID:15883373
- PAC10: null, systematic mutation set, sirolimus is rapamycin PMID:15883373; null, homozygous diploid, systematic mutation set, sirolimus is rapamycin; moderate growth defect PMID:16729036
- PAF1: null, classical genetics, sirolimus is rapamycin PMID:12395202; null, classical genetics, sirolimus is rapamycin PMID:20043226
- PAL1: null, systematic mutation set, sirolimus is rapamycin PMID:23445507
- PAN1 (actin cytoskeleton-regulatory complex protein PAN1): null, systematic mutation set, sirolimus is rapamycin PMID:33690632
- PAR32 (Par32p): null, systematic mutation set, sirolimus is rapamycin; moderate sensitivity PMID:14661025; null, homozygous diploid, systematic mutation set, sirolimus is rapamycin; strong growth defect PMID:16729036
- PAT1: null, systematic mutation set, sirolimus is rapamycin; strong sensitivity PMID:14661025; null, homozygous diploid, systematic mutation set, sirolimus is rapamycin; strong growth defect PMID:16729036; null, classical genetics, strong sensitivity; sirolimus is rapamycin PMID:19684113; 1 more
- PAU24: null, systematic mutation set, sirolimus is rapamycin; weak sensitivity PMID:14661025
- PCL9: overexpression, competitive growth, sirolimus is rapamycin PMID:16415861
- PCM1: reduction of function, systematic mutation set, sirolimus is rapamycin PMID:23390603; null, systematic mutation set, sirolimus is rapamycin PMID:33690632
- PCP1: null, classical genetics, sirolimus is rapamycin PMID:21912603
- PDA1: null, classical genetics, sirolimus is rapamycin PMID:18180296
- PDB1: null, systematic mutation set, sirolimus is rapamycin PMID:15883373
- PDE1: overexpression, competitive growth, sirolimus is rapamycin PMID:16415861
- PEF1: null, systematic mutation set, sirolimus is rapamycin PMID:15883373
- PEP12: null, systematic mutation set, sirolimus is rapamycin; moderate sensitivity PMID:14661025; null, homozygous diploid, systematic mutation set, sirolimus is rapamycin PMID:24360837; null, systematic mutation set, sirolimus is rapamycin PMID:33690632
- PEP3: null, systematic mutation set, sirolimus is rapamycin PMID:33690632
- PEP4: null, classical genetics, sirolimus is rapamycin PMID:19955083
- PEP7: null, homozygous diploid, systematic mutation set, sirolimus is rapamycin PMID:24360837
- PEP8: null, systematic mutation set, sirolimus is rapamycin; moderate sensitivity PMID:14661025; null, systematic mutation set, sirolimus is rapamycin PMID:33690632
- PER1: null, systematic mutation set, sirolimus is rapamycin PMID:15883373; null, homozygous diploid, systematic mutation set, sirolimus is rapamycin; strong growth defect PMID:16729036; null, systematic mutation set, sirolimus is rapamycin PMID:21179023; 1 more
- PET122: null, systematic mutation set, sirolimus is rapamycin; weak sensitivity PMID:14661025
- PEX1: null, systematic mutation set, sirolimus is rapamycin PMID:21179023
- PEX32 (Pex32p): null, systematic mutation set, sirolimus is rapamycin PMID:15883373
- PEX7: overexpression, competitive growth, sirolimus is rapamycin PMID:16415861
- PFA3: null, homozygous diploid, systematic mutation set, sirolimus is rapamycin; moderate growth defect PMID:16729036
- PFA4: null, systematic mutation set, sirolimus is rapamycin PMID:15883373
- PFD1: null, systematic mutation set, sirolimus is rapamycin PMID:15883373
- PHO23: reduction of function, systematic mutation set PMID:34663920
- PHO80: null, classical genetics, sirolimus is rapamycin PMID:12077337; null, systematic mutation set, sirolimus is rapamycin; moderate sensitivity PMID:14661025; null, homozygous diploid, systematic mutation set, sirolimus is rapamycin PMID:24360837
- PHO84: null, systematic mutation set, sirolimus is rapamycin PMID:15883373
- PHO85: null, classical genetics, sirolimus is rapamycin PMID:12077337; null, homozygous diploid, systematic mutation set, sirolimus is rapamycin; strong growth defect PMID:16729036; null, systematic mutation set, sirolimus is rapamycin PMID:33690632
- PIB2: null, systematic mutation set, sirolimus is rapamycin; moderate sensitivity PMID:14661025; null, systematic mutation set, sirolimus is rapamycin PMID:15883373; overexpression, competitive growth, sirolimus is rapamycin PMID:16415861; 4 more
- PIH1 (Pih1p): null, systematic mutation set, sirolimus is rapamycin PMID:15883373
- PIL1: null, classical genetics, sirolimus is rapamycin PMID:22043304; null, classical genetics, increased sensitivity to rapamycin compared to wt PMID:37984430
- PIN4: null, systematic mutation set, sirolimus is rapamycin PMID:15883373
- PKP1: null, systematic mutation set, sirolimus is rapamycin PMID:33690632
- PKR1: null, systematic mutation set, sirolimus is rapamycin PMID:15883373; null, systematic mutation set, sirolimus is rapamycin PMID:21179023; null, systematic mutation set, sirolimus is rapamycin PMID:33690632
- PMA1: overexpression, competitive growth, sirolimus is rapamycin PMID:16415861
- PML39: overexpression, competitive growth, sirolimus is rapamycin PMID:16415861
- PMP2: null, systematic mutation set, sirolimus is rapamycin PMID:33690632
- PMR1: reduction of function, classical genetics, sirolimus is rapamycin PMID:17603109
- PNO1: reduction of function, systematic mutation set, sirolimus is rapamycin PMID:23390603; null, systematic mutation set, sirolimus is rapamycin PMID:33690632
